Organism: Homo sapiens
Source: UniBind robust binding sites (part 2 of 4)
Method: ChIP-seq peaks with a well-placed motif match, within 1000 bases of a transcription start site; from most of the collection's experiments

Genes with a site, most supported first, continued:
ORC1, PRPF38A, TUT4, ZYG11A, AL445183.1, CPT2, ENSG00000230138, TMEM59, TCEANC2, MIR4781, SSBP3, PARS2, OMA1, AL035411.3, JUN, ENSG00000290013, ENSG00000237352, FGGY, HSD52, TM2D1, DOCK7, DOCK7-DT, ATG4C, ALG6, CACHD1,
ENSG00000234784, LINC01359, MIER1, SLC35D1, GADD45A, DEPDC1, DEPDC1-AS1, AL353771.1, SRSF11, LRRIQ3, FPGT, FPGT-TNNI3K, RABGGTB, SNORD45C, MSH4, USP33, MIGA1, RNA5SP21, FUBP1, IFI44L, IFI44, ENSG00000233008, RPF1, SPATA1, GNG5,
ENSG00000280099, C1orf52, BCL10, ENSG00000223653, AC092807.3, HS2ST1, SELENOF, PKN2, PKN2-AS1, GTF2B, LRRC8D, ENSG00000272931, ZNF326, ENSG00000228175, ZNF644, TGFBR3, ENSG00000223896, RPL5, DIPK1A, ENSG00000289544, RN7SL692P, TMED5, CCDC18, ENSG00000224093, DNTTIP2,
ABCD3, AC118469.2, DPYD, PALMD, SLC35A3, AC118553.1, ENSG00000283761, EXTL2, SLC30A7, AC104506.1, DPH5, DPH5-DT, ENSG00000225938, S1PR1, RNPC3, RNPC3-DT, STXBP3, GPSM2, CLCC1, TAF13, TMEM167B, TMEM167B-DT, SARS1, SORT1, ATXN7L2,
AMPD2, GNAT2, LAMTOR5, LAMTOR5-AS1, LRIF1, AL360270.3, CEPT1, DRAM2, CHI3L2, DENND2D, DDX20, LOC101928718, CTTNBP2NL, WNT2B, CAPZA1, MOV10, PHTF1, RSBN1, AL137856.1, PTPN22, DCLRE1B, AP4B1, HIPK1, HIPK1-AS1, TRIM33,
NRAS, SIKE1, ATP1A1-AS1, MIR548AC, CD58, CD101, TTF2, CD101-AS1, TENT5C, TENT5C-DT, WDR3, GDAP2, WARS2-AS1, AL359915.1, LINC01780, RNVU1-4, SRGAP2C, RUMY2, RNVU1-18, ANKRD35, PEX11B, GNRHR2, LIX1L-AS1, RBM8A, ENSG00000280778,
ENSG00000289565, ENSG00000287978, RNVU1-8, PRKAB2, ENSG00000180867, AC242426.2, LOC128071544, RNVU1-21, MIR5087, RNVU1-2, MIR6077, RNVU1-3, H2AC21, SF3B4, VPS45, ENSG00000285184, PLEKHO1, RPRD2, TARS2, ENSG00000289457, RN7SL473P, LOC107985203, CTSK, ARNT, SETDB1,
AL592424.1, LYSMD1, ENSG00000163156, PIP5K1A, ZNF687, ZNF687-AS1, PI4KB, AL391069.3, AL391069.1, SELENBP1, PSMB4, POGZ, RIIAD1, RORC, S100A10, AL450992.1, FLG-AS1, IVL, ENSG00000238279, S100A5, S100A3, S100A4, S100A2, CHTOP, ENSG00000271853,
AL162258.2, ILF2, MIR6737, AL358472.4, CREB3L4, AL358472.3, CFAP141, HAX1, ATP8B2, ADAR, PMVK, AL451085.1, SHC1, CKS1B, ZBTB7B, ENSG00000289103, EFNA1, THBS3, MTX1, CLK2, HCN3, FDPS, RUSC1, RUSC1-AS1, ASH1L,
MSTO1, GON4L, KHDC4, ARHGEF2, ARHGEF2-AS1, SSR2, LOC105371729, UBQLN4, SLC25A44, GLMP, MIR9-1HG, TTC24, NAXE, METTL25B, ISG20L2, MRPL24, PRCC, SH2D2A, FCRL4, MNDA, IFI16, AIM2, RNA5SP60, DUSP23, TAGLN2,
IGSF9, COPA, NCSTN, SLAMF7, LY9, USF1, ENSG00000289121, ARHGAP30, KLHDC9, UFC1, USP21, AL590714.1, ENSG00000289141, AL592295.4, AL592295.5, RNU6-481P, FCRLA, NOS1AP, UHMK1, DDR2, ALDH9A1, ENSG00000215838, TMCO1, ENSG00000224358, POU2F1,
ENSG00000272205, CD247, AL359962.3, CREG1, TIPRL, BLZF1, NME7, FIRRM, METTL18, KIFAP3, VAMP4, DNM3, KLHL20, ENSG00000270084, ZBTB37, GAS5, RC3H1, RC3H1-DT, RABGAP1L, CACYBP, LOC105371622, MRPS14, AL008626.1, ENSG00000260990, COP1,
ENSG00000236021, ENSG00000224968, ENSG00000120341, RASAL2, RASAL2-AS1, FAM20B, TOR3A, ENSG00000231905, ABL2, TOR1AIP2, TOR1AIP1, AL353708.3, CEP350, AL353708.1, QSOX1, ENSG00000230124, XPR1, ENSG00000270711, MR1, CACNA1E, GLUL, RNASEL, LINC01686, LAMC1, NCF2,
ENSG00000289099, APOBEC4, C1orf21, C1orf21-DT, NIBAN1, ENSG00000273004, AL136987.1, RGS1, LOC107985241, RGS2, RO60, UCHL5, CDC73, C1orf53, ENSG00000229989, LOC124900414, KIF14, CAMSAP2, MROH3P, PHLDA3, MIR5191, ELF3, ENSG00000234678, AL691482.3, PTPN7,
LGR6, ACTG1P25, ENSG00000291234, RABIF, CYB5R1, ENSG00000288925, BTG2, BTG2-DT, AL592146.1, MDM4, TMCC2, MIR135B, LEMD1, ELK4, NUCKS1, AC244034.2, RASSF5, FCAMR, CD55, ENSG00000203709, ENSG00000289071, AL034351.3, LINC00467, ENSG00000287033, SLC30A1,
ENSG00000288738, ENSG00000233626, DTL, INTS7, PACC1, ATF3, ENSG00000226036, BATF3, FLVCR1, FLVCR1-DT, ANGEL2, RPS6KC1, CENPF, GPATCH2, SPATA17, TGFB2, ENSG00000232480, EPRS1, RAB3GAP2, ENSG00000227925, AL513314.1, TAF1A, TAF1A-AS1, TLR5, LOC124904522,
CAPN2, CNIH4, LBR, ENSG00000289962, LOC102723834, SRP9, MIR6741, SDE2, ENSG00000289341, ACBD3, LIN9, PSEN2, SNAP47, ARF1, MRPL55, IBA57-DT, RNA5SP19, LINC02815, AL160004.1, NUP133, ENSG00000223635, ABCB10, URB2, TAF5L, SPRTN,
EXOC8, DISC1, SIPA1L2, NTPCR, KCNK1, ENSG00000289305, IRF2BP2, LINC01132, LNCATV, TOMM20, RBM34, ENSG00000289114, ARID4B, GGPS1, TBCE, LOC124904559, B3GALNT2, MTND6P14, LYST, ENSG00000235371, GPR137B, RPL36P6, FH, KMO, SDCCAG8,
CEP170, AKT3, ZBTB18, ENSG00000289055, ENSG00000289439, CATSPERE, HNRNPU, LINC02897, ZNF496, SH3BP5L, MIR3124, ZMYND11, LARP4B, LINC00200, AL356433.1, ENSG00000289994, ENSG00000229672, KLF6, ENSG00000288755, ENSG00000287023, AKR1E2, NET1, TASOR2, MIR3155A, MIR3155B,
PFKFB3, PFKFB3-AS1, LINC02649, LOC107984202, SFMBT2, ENSG00000289239, ITIH5, CELF2, DHTKD1, ENSG00000289395, UCMA, PHYH, SEPHS1, ENSG00000289585, FAM107B, LOC105376429, CDNF, HSPA14, MSANTD7, SUV39H2, ENSG00000272853, DCLRE1C, MEIG1, TRDMT1, VIM,
STAM, STAM-DT, MIR1915, SKIDA1, MLLT10, COMMD3, COMMD3-BMI1, ARHGAP21, ENKUR, THNSL1, PDSS1, SELENOOLP, ENSG00000279212, ANKRD26, ENSG00000230500, WAC, ENSG00000254635, MAP3K8, ENSG00000289874, LOC105376478, ENSG00000289898, LOC105376479, ZNF438, AL359546.1, ZEB1,
ZEB1-AS1, ENSG00000289412, KIF5B, EPC1, EPC1-AS1, ENSG00000233825, CCDC7, ENSG00000286409, NRP1, PARD3, ENSG00000226386, CUL2, ZNF25, ZNF25-DT, ENSG00000290458, LOC441666, ZNF33B, LOC105378268, CSGALNACT2, CSGALNACT2-DT, AL450326.3, ENSG00000237590, RASSF4, TMEM72-AS1, AL353801.3,
ZNF22-AS1, ZNF22, ZFAND4, NCOA4, MAPK8, ARHGAP22, AC068898.1, WDFY4, VSTM4, TMEM273, ERCC6, ASAH2, ZWINT, LOC124902546, BICC1, ENSG00000289834, AC067751.1, EGR2, ENSG00000289487, NRBF2, TATDN1P1, JMJD1C, ENSG00000228065, LRRTM3, ENSG00000289325,
AL133551.1, HERC4, RUFY2, SLC25A16, DDX50, DDX21, VPS26A, HK1, PPA1, LRRC20, VSIR, PSAP, ASCC1, ANAPC16, DDIT4, DDIT4-AS1, DNAJB12, MICU1, ENSG00000231471, ANXA7, PPP3CB, PPP3CB-AS1, SYNPO2L-AS1, BMS1P4-AGAP5, GLUD1P3,
BMS1P4, ENSG00000290737, POFUT4, ENSG00000279689, NDST2, ENSG00000272916, PLAU, AP3M1, ZNF503, ZNF503-AS2, AC010997.3, ENSG00000272692, ENSG00000225652, DLG5, ZMIZ1-AS1, LINC00857, TSPAN14, SH2D4B, GHITM, CERNA2, CDHR1, CCSER2, ENSG00000278333, AL844892.2, OPN4,
ENSG00000289258, RNU1-19P, SHLD2, GLUD1, ATAD1, CFL1P1, RNLS, ENSG00000289952, STAMBPL1, FAS, ACTA2, ENSG00000275693, LIPA, IFIT3, IFIT5, PANK1, PANK1-AS1, AL391704.2, RPP30, ANKRD1, PCGF5, HECTD2, BTAF1, CPEB3, MARCHF5,
SLC35G1, TBC1D12, HELLS, ENSG00000234026, PDLIM1, SORBS1, ENTPD1, AL365273.1, CCNJ, ENTPD1-AS1, TLL2, AL355490.2, ZDHHC16, EXOSC1, C10orf62, PI4K2A, AVPI1, GOT1, GOT1-DT, ENTPD7, AL133353.1, DNMBP, ERLIN1, CHUK, ENSG00000227492,
CWF19L1, BLOC1S2, SCD, ENSG00000231188, OLMALINC, ENSG00000289301, HIF1AN, PAX2, SLF2, AL138762.1, FBXW4, AC010789.2, PPRC1, FBXL15, C10orf95-AS1, TRIM8, ENSG00000272933, ENSG00000166272, BORCS7, ENSG00000270316, AL358790.1, RPS15AP29, NT5C2, TAF5, CALHM2,
ENSG00000234699, CALHM1, SH3PXD2A, SLK, ENSG00000289744, LOC102724351, ITPRIP, ADD3, ADD3-AS1, MXI1, SMNDC1, LOC105378482, SMC3, PDCD4, ENSG00000203497, ACSL5, ZDHHC6, VTI1A, ENSG00000233547, CASP7, NHLRC2, DCLRE1A, ENSG00000273904, ABLIM1, TRUB1,
PDZD8, FAM204A, LINC00867, CACUL1, NANOS1, LINC03036, EIF3A, ENSG00000289126, PRDX3, GRK5, ENSG00000228485, BAG3, SEC23IP, TACC2, BUB3, LHPP, ABRAXAS2, CTBP2, EDRF1, EDRF1-DT, AL158835.2, GLRX3, BNIP3, LRRC27, STK32C,
ENSG00000234311, ENSG00000224758, TUBGCP2, CALY, ECHS1, MIR6743, SIRT3, PSMD13, ENSG00000289568, IFITM1, SIGIRR, RN7SL838P, ANO9, RNH1, LOC124906938, AC137894.1, HRAS, LRRC56, RASSF7, LMNTD2, IRF7, AC131934.1, DEAF1, EPS8L2, TALDO1,
SLC25A22, PANO1, RPLP2, PNPLA2, AP006621.1, AP2A2, ENSG00000287935, DUSP8, KRTAP5-AS1, PRADX, CD81, ENSG00000276105, ENSG00000276494, KCNQ1-AS1, CDKN1C, SLC67A1, PHLDA2, CARS1, TRIM68, MMP26, TRIM5, CAVIN3, ARFIP2, TIMM10B, ENSG00000283977,
DNHD1, RRP8, ILK, AC091564.2, TAF10, DCHS1, MRPL17, PPFIBP2, SYT9-AS1, RNU6-943P, LMO1, TRIM66, SNORA3A, TMEM9B, ENSG00000254860, IPO7, ENSG00000289518, SWAP70, AMPD3, ZBED5, ZBED5-AS1, KC877392.1, GALNT18, AC124276.1, MIR6124,
PARVA, TEAD1, BMAL1, ENSG00000290083, RRAS2, COPB1, PSMA1, ENSG00000256206, C11orf58, RPS13, NUCB2, SERGEF, HPS5, GTF2H1, TSG101, ENSG00000289499, SPTY2D1, E2F8, NAV2, ENSG00000270607, FANCF, CCDC34, LGR4, BDNF, AC110058.1,
DNAJC24, DCDC1, ELP4, IMMP1L, DEPDC7, CD59, ENSG00000220204, CAT, ELF5, CD44, SLC1A2-AS1, TRIM44, ALKBH3-AS1, AC087521.3, ACCS, CD82, RPL34P22, LOC100507384, CRY2, FREY1, AC068385.1, PEX16, ENSG00000289990, CREB3L1, DGKZ,
MDK, MIR3160-2, AMBRA1, ATG13, HARBI1, ZNF408, ARHGAP1, CKAP5, LRP4-AS1, CSTPP1, ARFGAP2, MADD, SLC39A13, SLC39A13-AS1, AC090559.2, CELF1, PTPMT1, KBTBD4, NDUFS3, MTCH2, FNBP4, NUP160, OR4C16, OR9M1P, CNOT12,
TIMM10, YPEL4, MED19, TMX2, TMX2-CTNND1, ENSG00000288788, FAM111B, ENSG00000289635, FAM111A, FAM111A-DT, LOC100422399, LINC02739, ENSG00000255139, OSBP, PATL1, MRPL16, MS4A1, MS4A10, CCDC86, TMEM132A, SLC15A3, CD5, VPS37C, CPSF7, SDHAF2,
ENSG00000256591, LOC105369329, LOC101927495, ASRGL1, AP003306.2, AHNAK, AP001363.2, MIR6747, MTA2, ROM1, EML3, GANAB, INTS5, SNORA57, LBHD1, UQCC3, HNRNPUL2, HNRNPUL2-BSCL2, NXF1, STX5, STX5-DT, SNHG1, SNORD25, SNORD27, SNORD26,
RTN3, SPINDOC, MARK2, RCOR2, FERMT3, TRPT1, NUDT22, DNAJC4, VEGFB, AP001453.1, FKBP2, LOC114841035, CATSPERZ, ESRRA, PRDX5, TRMT112, LOC102723878, LINC02724, SF1, ENSG00000269038, MEN1, CDC42BPG, RPS16P6, MIR194-2HG, ATG2A,
PPP2R5B, ARL2, ARL2-SNX15, SNX15, ENSG00000270775, SAC3D1, MRPL49, FAU, CAPN1, CAPN1-AS1, POLA2, ENSG00000285816, AP000944.6, MIR612, ENSG00000275948, ENSG00000289259, ENSG00000290061, TALAM1, LTBP3, FAM89B, ENSG00000290026, MAP3K11, SIPA1, RELA, RELA-DT,
RNASEH2C, SNX32, MUS81, CTSW, FOSL1, DRAP1, C11orf68, SART1, AP006287.3, KLC2, LOC124902694, RAB1B, ENSG00000254762, CNIH2, ENSG00000245156, AP001107.2, AP001107.5, DPP3, RBM14, RBM14-RBM4, RBM4, RBM4B, TOP6BL, SPTBN2, RCE1,
LRFN4, C11orf86, KDM2A, ANKRD13D, CLCF1, ENSG00000256514, AP003419.3, PPP1CA, TBC1D10C, ENSG00000255949, AIP, ENSG00000231793, NUDT8, ACY3, ALDH3B1, TCIRG1, ENSG00000289908, C11orf24, LOC105369363, TESMIN, MIR3164, SMIM38, ENSG00000260877, PPFIA1, ENSG00000289074,
ENSG00000255539, RNF121, XNDC1N, XNDC1N-ZNF705EP-ALG1L9P, LAMTOR1, INPPL1, ARAP1, ATG16L2, ENSG00000285693, FCHSD2, AP002761.2, P2RY6, ARHGEF17-AS1, RELT, RAB6A, AP002770.1, PAAF1, COA4, LOC100421622, P4HA3, P4HA3-AS1, POLD3, SPCS2, XRRA1, SERPINH1,
AP001189.5, AP001189.4, ACER3, RSF1, AAMDC, INTS4, USP35, KCTD21, ANKRD42, ANKRD42-DT, CREBZF, SYTL2, CCDC83, ENSG00000279742, PICALM, EED, ENSG00000288809, RAB38, CEP295, SNORA18, SNORD5, MIR1304, CWC15, KDM4D, SESN3,
ENSG00000245552, FAM76B, CEP57, CCDC82, JRKL, ARHGAP42, ARHGAP42-AS1, CEP126, BIRC3, BIRC2, DCUN1D5, CASP5, AASDHPPT, KBTBD3, ALKBH8, ELMOD1, ACAT1, AP002433.1, NPAT, ATM, RDX, ENSG00000290078, POU2AF1, LOC100132078, SIK2,
ENSG00000254450, BCO2, LINC02703, BUD13, BUD13-DT, PCSK7, RNF214, FXYD2, FXYD6-AS1, IL10RA, MPZL3, CD3D, ARCN1, DDX6, COX7CP3, BCL9L, MIR4492, SLC37A4, VPS11, LOC124902769, H2AX, DPAGT1, ENSG00000289124, NLRX1, DRC12,
CBL, RNF26, USP2-AS1, NECTIN1, ENSG00000254854, ARHGEF12, GRIK4, SC5D, SORL1, SORL1-AS1, MIR100HG, LOC124900305, PHB1P17, OR8Q1P, FYRD1, ENSG00000255045, SLC37A2, LOC403312, EI24, CHEK1, ENSG00000288907, HYLS1, CDON, FOXRED1, SRPRA,
ST3GAL4, GSEC, LINC02098, ENSG00000289093, ETS1, MIR6090, APLP2, LOC105369576, SNX19, AP002856.3, AP000911.1, AC006205.1, NINJ2, WNK1, RAD52, ERC1, AC004803.1, FBXL14, DCP1B, AC005342.1, ENSG00000256721, AC005293.1, FOXM1, RHNO1, TULP3,
TEAD4, CRACR2A, ENSG00000283138, CCND2, ENSG00000285901, FERRY3, RAD51AP1, ENSG00000272921, AKAP3, NDUFA9, ENSG00000255639, PLEKHG6, CD27, TAPBPL, CD27-AS1, ENSG00000255966, CHD4, ENSG00000285238, ACRBP, COPS7A, AC125494.3, ENSG00000288814, MLF2, PTMS, TPI1,
LRRC23, ENSG00000111671, RPL13P5, ENO2, PTPN6, MIR200CHG, MIR200C, MIR141, C1RL, C1RL-AS1, CLSTN3, AC018653.3, AC018653.1, NECAP1, ENSG00000279865, M6PR, AC006581.1, ENSG00000214826, LOC374443, CLEC2D, GABARAPL1, ENSG00000256155, STYK1, TAS2R42, ENSG00000255790,
RNU7-60P, ENSG00000256237, DUSP16, CREBL2, GPR19, AC007527.2, ATF7IP, ENSG00000244573, ENSG00000290040, H2AJ, ENSG00000289909, ARHGDIB, SPX, SOX5, RN7SL38P, BCAT1, ENSG00000278969, LINC02909, IRAG2, DNAI7, ETFRF1, AC022509.4, ENSG00000255968, INTS13, MRPS35,
ENSG00000256377, PTHLH, ERGIC2, CAPRIN2, LINC00941, AC010198.1, DDX11, DDX11-AS1, ETFBKMT, AMN1, AMN1-AS1, ENSG00000252204, ALG10, ALG10B, CPNE8, ENSG00000257718, KIF21A, CNTN1, GXYLT1, YAF2, PPHLN1, TWF1, ARID2, ENSG00000289229, SCAF11,
ENSG00000289046, SLC38A1, SLC38A2, SLC38A2-AS1, SLC38A4-AS1, AC025031.4, AMIGO2, PCED1B, PCED1B-AS1, ENSG00000257906, RPAP3, ENSG00000257433, RAPGEF3, SLC48A1, HDAC7, VDR, AC121338.2, CCDC184, ENSG00000269514, CCNT1, CACNB3, DRC2, RPL32P27, DDN, KMT2D,
LMBR1L, TUBA1A, TUBA1C, ENSG00000258101, TROAP, SPATS2, MCRS1, TMBIM6, NCKAP5L, BCDIN3D-AS1, FAIM2, LINC02395, AQP6, RACGAP1, SMARCD1, COX14, AC074032.1, CERS5, AC008147.1, DIP2B, SLC11A2, LETMD1, TFCP2, POU6F1, DAZAP2,
BIN2, SLC4A8, SLC4A8-AS1, ATG101, KRT80, KRT7-AS, ENSG00000284883, ENSG00000241146, KRT18, KRT8, EIF4B, TNS2-AS1, SPRYD3, IGFBP6, SOAT2, ITGB7, SLC61A1, AAAS, PCBP2, ATF7, ATF7-NPFF, ATP5MC2, CALCOCO1, CISTR, HOXC9,
HOXC-AS1, HOXC4, ENSG00000273046, PDE1B, TESPA1, ORMDL2, SARNP, PYM1, SUOX, IKZF4, RPS26, AC034102.3, RPL41, ZC3H10, MYL6B-AS1, RNF41, COQ10A, ENSG00000144785, CNPY2, IL23A, SPRYD4, BAZ2A, ATP5F1B, SNORD59A, PTGES3,
NACA, LRP1, NXPH4, COXFA4L2, R3HDM2-DT, GLI1, LOC124902947, ARHGAP9, MARS1, ENSG00000287908, CDK4, MARCHF9, CTDSP2, ATP23, SLC16A7, SRGAP1, XPOT, RASSF3-AS1, RASSF3, LINC02389, TMBIM4, ENSG00000228144, HELB, CAND1, DYRK2,
ENSG00000251301, RAP1B, ENSG00000289173, NUP107, LOC100507250, SLC35E3, YEATS4, CCT2, RAB3IP, RAB3IP-DT, ENSG00000289283, KCNMB4, TBC1D15, TPH2, LINC02882, AC025257.1, CAPS2, GLIPR1L1, AC121761.2, GLIPR1L2, GLIPR1, ENSG00000198923, AC011611.2, PHLDA1, CSRP2,
AC124784.1, PPP1R12A, PPP1R12A-AS1, TMTC2, AC091214.1, TMTC3, CEP290, DUSP6, AC010201.3, MRPL2P1, ENSG00000257725, BTG1, ENSG00000245904, ENSG00000205056, AC138123.1, SOCS2, SOCS2-AS1, PLXNC1, MIR5700, VEZT, FGD6, PGAM1P5, LINC02410, AMDHD1, CCDC38,
ELK3, AC008149.1, AC007513.1, RNU4-41P, SLC25A3, CHPT1, AC010205.1, RPL9P24, DRAM1-AS1, WASHC3, NUP37, PARPBP, IGF1, ASCL1, ENSG00000257994, NT5DC3, ENSG00000257327, TXNRD1, EID3, ENSG00000279176, ENSG00000289557, SLC41A2, NOPCHAP1, ALDH1L2, WASHC4,
C12orf75, NUAK1, CKAP4, TMEM263, MTERF2, PWP1, PRDM4-AS1, ENSG00000258072, FICD, LINC01498, TMEM119, SELPLG, MIR4496, SSH1, ENSG00000256262, KCTD10, UBE3B, FAM222A, GIT2, ENSG00000289311, ARPC3, VPS29, RAD9B, ENSG00000278993, TCTN1,
PPP1CC, CCDC63, PHETA1, LINC02356, SH2B3, BRAP, ACAD10, ERP29, TMEM116, NAA25, HECTD4, PTPN11, OAS1, ENSG00000258159, DDX54, RITA1, SDSL, ENSG00000257476, MED13L, AC079384.1, LINC00173, MAP1LC3B2, FBXW8, AC084291.1, WSB2,
TAOK3, PRKAB1, PRKAB1-AS1, RAB35, RAB35-AS1, PXN, PLA2G1B, DYNLL1, SRSF9, POP5, CABP1, MLEC, ACADS, KDM2B, RNU6-1004P, ENSG00000286586, TMEM120B, AC084018.1, AC084018.2, SETD1B, LINC01089, CFAP251, MLXIP, CLIP1, AC027290.1,
VPS37B, ABCB9, ARL6IP4, CDK2AP1, SBNO1, SBNO1-AS1, MIR8072, COPS5P2, SNRNP35, AC145423.3, RILPL1, ENSG00000278861, MIR6880, NCOR2, ENSG00000280097, MIR5188, AACS, AC122688.2, LINC02369, LINC02368, ENSG00000279180, ENSG00000279500, SLC15A4, RIMBP2, ADGRD1,
ENSG00000279940, ENSG00000279581, ENSG00000256810, AC140118.1, SFSWAP, ENSG00000279283, PUS1, ENSG00000255992, EP400, AC137590.2, EP400P1, FBRSL1, ENSG00000280287, MIR6763, GOLGA3, ZNF891, ZNF10, ENSG00000256825, TPTE2-AS1, PSPC1, CRYL1, IFT88, LOC105370103, XPO4, LATS2,
MIPEPP3, LOC101928764, MICU2, LOC124903135, TNFRSF19, SPATA13, PARP4, LINC00463, MTMR6, USP12, ENSG00000230641, RPL21, ENSG00000234772, ENSG00000275294, GTF3A, PAN3, POMP, ENSG00000289569, UBL3, LINC00572, ENSG00000122043, KATNAL1, AL353648.1, USPL1, TEX26-AS2,
HSPH1, FRY, AL138708.1, ENSG00000237637, PDS5B, STARD13, ENSG00000288767, ENSG00000280431, NBEA, RFXAP, ALG5, EXOSC8, SUPT20H, UFM1, LINC00571, FREM2, ENSG00000225350, LHFPL6, FOXO1, MRPS31, WBP4, AKAP11, ENSG00000230731, COG3, ZC3H13,
CPB2-AS1, LCP1, RUBCNL, SUCLA2, SUCLA2-AS1, NUDT15, MED4, RB1, PHF11, ARL11, SPRYD7, TRIM13, MIR3613, ENSG00000176124, DLEU2, ENSG00000275559, ENSG00000276089, DHRS12, ENSG00000231856, THSD1, VPS36, CKAP2, CKAP2-DT, ENSG00000250299, ENSG00000273784,
SUGT1, SUGT1-DT, LINC00355, AL160254.1, PCDH9, BORA, MZT1, DIS3, PIBF1, LMO7, CLN5, ENSG00000283208, MYCBP2, LOC127898562, POU4F1, RBM26, RBM26-AS1, SPRY2, ABCC4, DNAJC3, DNAJC3-DT, MBNL2, ENSG00000260992, UBAC2, UBAC2-AS1,
GPR18, GPR183, ENSG00000285448, TM9SF2, ENSG00000203441, ZIC5, BIVM, POGLUT2, BIVM-ERCC5, MYO16, ENSG00000229938, IRS2, AL162497.1, COL4A2-AS2, CARS2, ANKRD10, AL442128.2, ENSG00000290808, TUBGCP3, AL139384.2, F10, CUL4A, ADPRHL1, CHAMP1, PARP2,
AL355075.4, RPPH1, TEP1, RNA5SP382, PNP, RNASE6, NDRG2, SUPT16H, LOC107984643, METTL3, TRAV13-2, TRDJ3, TRAJ50, TRAJ49, TRAJ47, TRAJ42, TRAJ41, TRAJ35, TRAJ36, TRAJ34, TRAJ33, TRAJ32, TRAJ31, TRAJ24, TRAJ23,
TRAJ13, TRAJ12, TRAJ11, TRAJ8, TRAJ7, ENSG00000259003, DAD1, MRPL52, REM2, RBM23, ENSG00000237054, AJUBA, ENSG00000258457, ENSG00000259132, ENSG00000279656, CDH24, BCL2L2, PPP1R3E, ZFHX2, DHRS4L2, CPNE6, PCK2, RNF31, PSME2, ENSG00000259529,
IPO4, AL136295.17, TM9SF1, ENSG00000288820, CHMP4A, ENSG00000254692, MDP1, ENSG00000260669, DHRS1, NOP9, NFATC4, NOVA1, NOVA1-DT, SCFD1, COCH, ENSG00000258968, AP4S1, STRN3, HECTD1, HEATR5A, HEATR5A-DT, AL352984.1, ARHGAP5, ENSG00000258655, RNU6-7,
AL161665.2, EAPP, BAZ1A, BAZ1A-AS1, SRP54, ENSG00000258704, AL121790.2, TRAPPC6B, MIA2, MIA2-AS1, FBXO33, RRAGAP1, DORIP1, ENSG00000258633, KLHL28, TOGARAM1, FANCM, MIS18BP1, LRR1, RPS29, ENSG00000258568, RPL36AL, MGAT2, KLHDC1, KLHDC2,
RN7SL2, AL627171.1, ENSG00000282885, ARF6, ENSG00000214900, ENSG00000289531, SOS2, L2HGDH, DMAC2L, SAV1, ENSG00000289866, ENSG00000288855, ENSG00000258711, TMX1, GNG2, RTRAF, ENSG00000258503, CNIH1, GCH1, MAPK1IP1L, FBXO34, FBXO34-AS1, AP5M1, EXOC5, NAA30,
PSMA3, SIX6, SIX4, TRMT5, SLC38A6, AL390816.1, ENSG00000186369, AL390816.2, WDR89, LOC105370532, SYNE2, HSPA2, HSPA2-AS1, SPTB, ENSG00000288779, MAX, AL355076.2, GPHN, AL359232.1, PALS1, TMEM229B, VTI1B, ENSG00000258623, RNU6-921P, ENSG00000289626,
ACTN1, ACTN1-DT, DCAF5, EXD2, SLC39A9, ERH, SUSD6, SLC8A3, COX16, ADAM21, SYNJ2BP, SYNJ2BP-COX16, TTC9, TTC9-DT, ENSG00000259115, MAP3K9, MAP3K9-DT, SIPA1L1, DPF3, DCAF4, RBM25, DNAL1, PNMA1, MIR4505, AC005520.5,
COQ6, FAM161B, BBOF1, ENTPD5, ALDH6A1, LIN52, ABCD4, YLPM1, TMED10, AL691403.2, AF111167.1, ENSG00000289340, FOS, JDP2, ENSG00000259319, ENSG00000289918, BATF, FLVCR2, TGFB3, GPATCH2L, AC016526.4, AC016526.2, VASH1, ENSG00000258569, ANGEL1,
AF111169.2, AC007686.4, IRF2BPL, AC007686.3, LINC02288, POMT2, GSTZ1, SPTLC2, ALKBH1, SLIRP, SNW1, SLIRP-OT1, AC009396.1, STON2, SEL1L, SPATA7, ENSG00000258380, FOXN3, RN7SKP107, AL137230.1, EFCAB11, ENSG00000259053, ENSG00000275198, CALM1, LINC00642,
LINC02317, DGLUCY, GPR68, AL135818.1, PPP4R3A, TRIP11, LGMN, BTBD7, UNC79, ASB2, DDX24, IFI27L1, AL049839.3, DICER1, DICER1-AS1, ENSG00000275033, TCL1A, BDKRB1, ATG2B, GSKIP, AK7, PAPOLA, ENSG00000260806, VRK1, CCNK,
SETD3, AL160313.1, RNU1-47P, EVL, WARS1, WDR25, DLK1, SNORD114-28, SNORD114-27, ENSG00000258404, ENSG00000289049, PPP2R5C, ENSG00000259088, AL118558.3, ENSG00000289482, HSP90AA1, CINP, TECPR2, TNFAIP2, ENSG00000259717, ENSG00000289917, ENSG00000259374, BAG5, COA8, ENSG00000256500,
KLC1, TMEM179, MIR4710, CDCA4, GPR132, CRIP1, IGHM, MIR4539, IGHJ6, IGHJ3P, IGHJ4, IGHJ5, IGHVII-44-2, IGHVIII-76-1, IGHV5-78, MIR5195, IGHVIII-82, NIPA1, CYFIP1, SNRPN, ENSG00000214265, SNURF, UBE3A, GABRB3, AC127522.1,
TJP1, AC022613.2, MTMR10, ENSG00000259720, LINC02352, KLF13, FMN1, LOC105370759, EMC7, PGBD4, NOP10, NUTM1, GOLGA8A, ZNF770, CDIN1, ENSG00000259280, RASGRP1, ENSG00000175779, LOC105370777, FSIP1, LOC105370941, GPR176, GPR176-DT, BMF, ENSG00000137843,
INAFM2, BAHD1, CHST14, KNL1, RAD51, RAD51-AS1, RMDN3, GCHFR, SPINT1, SPINT1-AS1, VPS18, CHAC1, INO80, EXD1, CHP1, OIP5, NUSAP1, NDUFAF1, RTF1, LOC105370791, MGA, JMJD7-PLA2G4B, JMJD7, AC020659.2, SPTBN5,
LOC105370792, PLA2G4E-AS1, TMEM87A, GANC, ZNF106, SNAP23, CDAN1, UBR1, TMEM62, MAPDA, LCMT2, MAP1A, PDIA3, CATSPER2P1, ELL3, SERF2, SERINC4, HYPK, EIF3J, EIF3J-DT, TRIM69, SHF, AC051619.7, AC051619.8, GATM,
AC025580.3, BLOC1S6, ENSG00000260170, AC090527.3, SQOR, FBN1, FBN1-DT, SHC4, GABPB1, ENSG00000244879, GABPB1-IT1, SPPL2A, AP4E1, ENSG00000273674, DMXL2, TMOD2, LYSMD2, AC026770.1, MAPK6, MAPK6-DT, MYO5A, PIGB, PIGBOS1, CCPG1, PIERCE2,
DNAAF4, DNAAF4-CCPG1, RFX7, ZNF280D, LINC03065, TCF12, ENSG00000285253, TCF12-DT, ENSG00000260870, CCNB2, MYO1E, ENSG00000240163, ANXA2, ICE2, RORA-AS1, RORA, AC009560.1, C2CD4B, AC103740.2, AC079328.2, RPS27L, ZNF609, AC100830.2, AC100830.3, AC069368.2,
SPG21, AC013553.3, CLPX, DPP8, HACD3, SLC24A1, INTS14, RAB11A, SNAPC5, MIR4512, ZWILCH, RPL4, SMAD6, ENSG00000259347, C15orf61, IQCH-AS1, PIAS1, CLN6, ENSG00000260007, KIF23, KIF23-AS1, U3, ENSG00000245750, LINC02205, UACA,
MYO9A, SENP8, GRAMD2A, PARP6, CELF6, ENSG00000273025, HEXA, HEXA-AS1, ENSG00000260729, ENSG00000259691, NPTN, SEMA7A, UBL7, UBL7-DT, ENSG00000275527, CLK3, AC100835.1, EDC3, CYP1A1, CSK, MIR4513, SCAMP2, FAM219B, SCAMP5, PPCDC,
ENSG00000260483, ENSG00000260152, PRMT2IP, AC105137.2, SNUPN, ENSG00000260235, IMP3, AC105020.6, FBXO22, NRG4, ETFA, HMG20A, PEAK1, LINGO1, IDH3A, IREB2, PSMA4, CHRNA5, ST20-MTHFS, ENSG00000259642, AC015871.4, ENSG00000288604, BCL2A1, ZFAND6, ENSG00000258010,
RNU6-380P, ENSG00000277782, IL16, STARD5, LOC105370921, MEX3B, EFL1, SAXO2, FSD2, AC024270.3, ENSG00000259404, ENSG00000259609, ENSG00000291062, WDR73, SEC11A, ENSG00000286505, PDE8A, DET1, ENSG00000173867, AEN, ENSG00000261549, ABHD2, AC013565.3, RNU7-195P, FANCI,
KIF7, WDR93, PEX11A, AP3S2, ENSG00000259273, ZNF710, IDH2, ENSG00000259685, GDPGP1, CIB1, ENSG00000284626, TTLL13, ENSG00000261147, LINC01585, BLM, CRTC3-AS1, HDDC3, SLCO3A1, MIR3175, ENSG00000289464, AC012409.1, NR2F2, ENSG00000259275, ARRDC4, PGPEP1L,
SYNM, ENSG00000259475, LYSMD4, LINS1, ASB7, ENSG00000279588, ALDH1A3-AS1, SNRPA1, SNRPA1-DT, ENSG00000289271, LOC124903567, TARS3, ENSG00000260803, FAM234A, PGAP6, RPL23AP5, DECR2, ENSG00000230428, RAB40C, WFIKKN1, METTL26, MCRIP2, RHOT2, RHBDL1, STUB1,
STUB1-DT, ENSG00000279441, JMJD8, WDR24, Z92544.2, FBXL16, ANTKMT, CCDC78, CIAO3, SSTR5, SSTR5-AS1, PRSS29P, UBE2I, AC120498.9, BAIAP3, TSR3, GNPTG, UQCC4, CLCN7, AL031705.1, TMEM204, CRAMP1, IFT140, MIR3177, NUBP2,
HAGH, FAHD1, NDUFB10, SNORA10, RPS2, SNORA64, ENSG00000255198, ENSG00000255513, NOXO1, SYNGR3, AC005606.2, ZNF598, RAB26, MLST8, AC009065.7, PGP, DNASE1L2, AC009065.1, ECI1-AS1, ECI1, ABCA3, ABCA17P, TEDC2, MIR6768, TEDC2-AS1,
ENSG00000279520, AMDHD2, CEMP1, PDPK1, ENSG00000215154, LOC652276, PRSS27, SRRM2, SRRM2-AS1, ELOB, AC092117.1, FLYWCH2, PKMYT1, IL32, ZNF200, ZNF263, TIGD7, ZNF75A, AC025283.2, ZNF174, ZSCAN32, NAA60, ZNF597, ADCY9, LOC105371062,
LINC01569, TFAP4, ENSG00000288935, AC012676.1, PAM16, DNAJA3, HMOX2, NMRAL1, CDIP1, MGRN1, DNAAF8, ANKS3, ENSG00000285952, GLYR1, SEC14L5, ALG1, NAGPA, ENSG00000260338, CARHSP1-DT, ENSG00000261810, ATF7IP2, CIITA, DEXI, CLEC16A, SOCS1,
RSL1D1, ENSG00000263307, GSPT1, TNFRSF17, SNX29, NPIPB2, ENSG00000241641, AC109597.2, CPPED1, ERCC4, MRTFB, MIR193BHG, MIR365A, NDE1, MARF1, MIR484, CEP20, ENSG00000279620, ARL6IP1, ENSG00000260342, LINC02858, GDE1, CCP110, ACSM3, REXO5,
ERI2, LYRM1, DCUN1D3, MOSMO, AC092119.3, CDR2, CDR2-DT, GGA2, NDUFAB1, PALB2, DCTN5, AC008870.1, PRKCB, RBBP6, LINC01567, ARHGAP17, ENSG00000262587, LCMT1P1, LOC100421173, LCMT1, LCMT1-AS1, KDM8, IL21R, IL21R-AS1, RNY1P10,
XPO6, ATXN2L, AC145285.3, AC145285.6, SH2B1, TUFM, ATP2A1, ATP2A1-AS1, RABEP2, SPNS1, ENSG00000261067, AC109460.4, LOC101928188, ENSG00000198106, ENSG00000289029, QPRT, ENSG00000289181, KIF22, PRRT2, ENSG00000238045, ENSG00000281348, MVP, CDIPT, CDIPTOSP, AC120114.2

Transcription factor: PBX3 (PBX homeobox 3)
